Organism: Macaca mulatta
Source: Gene Ontology annotations
Aspect: molecular function
Evidence codes: IEA electronic annotation

Genes annotated directly (1):
- RAB26 (RAB26, member RAS oncogene family): enables, IEA

GO term: GMP binding
Binding to GMP, guanosine monophosphate.
Identifier: GO:0019002
Parent terms: is a guanyl ribonucleotide binding; is a anion binding
